# mantle zone of m1Lim

Organism: Mus musculus (genes given as human orthologs)
Source: Harmonizome dataset Allen Brain Atlas Adult Mouse Brain Tissue Gene Expression Profiles
Set type: tissue
Association: gene-tissue associations by differential expression of gene across tissues
Measurement: gene expression by in situ hybridization

High expression (135):
- SPIN4 (spindlin family member 4)
- LRRC43 (leucine rich repeat containing 43)
- MPL (MPL proto-oncogene, thrombopoietin receptor)
- SCGB3A2 (secretoglobin family 3A member 2)
- HYCC2 (hyccin PI4KA lipid kinase complex subunit 2)
- CXCL2 (C-X-C motif chemokine ligand 2)
- CD36 (CD36 molecule (CD36 blood group))
- RAB34 (RAB34, member RAS oncogene family)
- CDC14B (cell division cycle 14B)
- ZBTB11 (zinc finger and BTB domain containing 11)
- DMBX1 (diencephalon/mesencephalon homeobox 1)
- TAAR5 (trace amine associated receptor 5)
- UCN (urocortin)
- ADAMTS3 (ADAM metallopeptidase with thrombospondin type 1 motif 3)
- PI15 (peptidase inhibitor 15)
- SLX4IP (SLX4 interacting protein)
- PRSS21 (serine protease 21)
- EXD1 (exonuclease 3'-5' domain containing 1)
- DNAH8 (dynein axonemal heavy chain 8)
- ADAM2 (ADAM metallopeptidase domain 2)
- FAM3C (FAM3 metabolism regulating signaling molecule C)
- APOC4 (apolipoprotein C4)
- FAM89A (family with sequence similarity 89 member A)
- ZNF580 (zinc finger protein 580)
- NRG3 (neuregulin 3)
- KCNK9 (potassium two pore domain channel subfamily K member 9)
- MROH6 (maestro heat like repeat family member 6)
- COL4A2 (collagen type IV alpha 2 chain)
- OR1J1 (olfactory receptor family 1 subfamily J member 1)
- GREM2 (gremlin 2, DAN family BMP antagonist)
- CLDN7 (claudin 7)
- UBL4B (ubiquitin like 4B)
- TTPA (alpha tocopherol transfer protein)
- BCAS1 (brain enriched myelin associated protein 1)
- PCNP (PEST proteolytic signal containing nuclear protein)
- PHAF1 (phagophore assembly factor 1)
- DDX4 (DEAD-box helicase 4)
- MBOAT1 (membrane bound glycerophospholipid O-acyltransferase 1)
- MICOS10 (mitochondrial contact site and cristae organizing system subunit 10)
- MSC (musculin)
- CD83 (CD83 molecule)
- TM4SF1 (transmembrane 4 L six family member 1)
- ESPNL (espin like)
- TRPM1 (transient receptor potential cation channel subfamily M member 1)
- LRRC47 (leucine rich repeat containing 47)
- LRR1 (leucine rich repeat protein 1)
- CDC7 (cell division cycle 7)
- LIPH (lipase H)
- HLTF (helicase like transcription factor)
- VAV1 (vav guanine nucleotide exchange factor 1)
- TEX36 (testis expressed 36)
- ZNF726 (zinc finger protein 726)
- ANG (angiogenin)
- AP1M2 (adaptor related protein complex 1 subunit mu 2)
- ICMT (isoprenylcysteine carboxyl methyltransferase)
- CLSTN3 (calsyntenin 3)
- CHAF1B (chromatin assembly factor 1 subunit B)
- BMP4 (bone morphogenetic protein 4)
- AIRIM (AFG2 interacting ribosome maturation factor)
- PPM1A (protein phosphatase, Mg2+/Mn2+ dependent 1A)
- PCCA (propionyl-CoA carboxylase subunit alpha)
- MED1 (mediator complex subunit 1)
- DNAAF2 (dynein axonemal assembly factor 2)
- NPAS1 (neuronal PAS domain protein 1)
- C15orf40 (chromosome 15 open reading frame 40)
- SNTB2 (syntrophin beta 2)
- TMEM154 (transmembrane protein 154)
- CTH (cystathionine gamma-lyase)
- NEUROG1 (neurogenin 1)
- PHLPP2 (PH domain and leucine rich repeat protein phosphatase 2)
- FCRL1 (Fc receptor like 1)
- NRROS (negative regulator of reactive oxygen species)
- SPPL2C (signal peptide peptidase like 2C)
- RASSF1 (Ras association domain family member 1)
- INVS (inversin)
- RHOJ (ras homolog family member J)
- SNX3 (sorting nexin 3)
- PPIE (peptidylprolyl isomerase E)
- WWP2 (WW domain containing E3 ubiquitin protein ligase 2)
- RENBP (renin binding protein)
- QRFPR (pyroglutamylated RFamide peptide receptor)
- CFAP141 (cilia and flagella associated protein 141)
- WRN (WRN RecQ like helicase)
- MAPT (microtubule associated protein tau)
- CUBN (cubilin)
- ATP2B3 (ATPase plasma membrane Ca2+ transporting 3)
- NT5C2 (5'-nucleotidase, cytosolic II)
- ZNF267 (zinc finger protein 267)
- ASL (argininosuccinate lyase)
- ASCC3 (activating signal cointegrator 1 complex subunit 3)
- MMP27 (matrix metallopeptidase 27)
- ANGPTL3 (angiopoietin like 3)
- VMO1 (vitelline membrane outer layer 1 homolog)
- TPGS2 (tubulin polyglutamylase complex subunit 2)
- CETN1 (centrin 1)
- UGDH (UDP-glucose 6-dehydrogenase)
- POFUT1 (protein O-fucosyltransferase 1)
- ABCB10 (ATP binding cassette subfamily B member 10)
- CHAT (choline O-acetyltransferase)
- NFKBIL1 (NFKB inhibitor like 1)
- UGT2A2 (UDP glucuronosyltransferase family 2 member A2)
- NID1 (nidogen 1)
- CCL28 (C-C motif chemokine ligand 28)
- TCERG1 (transcription elongation regulator 1)
- GRPEL2 (GrpE like 2, mitochondrial)
- RTL8B (retrotransposon Gag like 8B)
- GBP6 (guanylate binding protein family member 6)
- CFAP20DC (CFAP20 domain containing)
- AQP8 (aquaporin 8)
- GPR183 (G protein-coupled receptor 183)
- MYBPH (myosin binding protein H)
- TRMT13 (tRNA methyltransferase 13)
- DNAI2 (dynein axonemal intermediate chain 2)
- ST3GAL6 (ST3 beta-galactoside alpha-2,3-sialyltransferase 6)
- PIGL (phosphatidylinositol glycan anchor biosynthesis class L)
- ASB1 (ankyrin repeat and SOCS box containing 1)
- GPR20 (G protein-coupled receptor 20)
- CSTF2 (cleavage stimulation factor subunit 2)
- LRRC24 (leucine rich repeat containing 24)
- LTN1 (listerin E3 ubiquitin protein ligase 1)
- LMLN (leishmanolysin like peptidase)
- NSUN3 (NOP2/Sun RNA methyltransferase 3)
- CFI (complement factor I)
- TAS2R46 (taste 2 receptor member 46)
- MASTL (microtubule associated serine/threonine kinase like)
- LRRC61 (leucine rich repeat containing 61)
- NEURL2 (neuralized E3 ubiquitin protein ligase 2)
- ARRB2 (arrestin beta 2)
- DNAJC13 (DnaJ heat shock protein family (Hsp40) member C13)
- IL33R (interleukin 33 receptor)
- POLR2M (RNA polymerase II subunit M)
- INKA1 (inka box actin regulator 1)
- CDHR4 (cadherin related family member 4)
- SHOC1 (shortage in chiasmata 1)
- DUS2 (dihydrouridine synthase 2)

Low expression (170):
ALKBH1, ACER1, PCDH8, LIPN, STRC, PGGT1B, CEP57L1, NR2C2AP, CCDC122, ACOT9, MATN2, KCTD21, BLVRB, SLC35F4, DYDC1, ORC5, DAZ2, NMT2, PRRX1, MMRN1, PRKAB1, CHMP2B, FAM162B, PHF21B, NOTUM,
TAS2R41, ARPC2, NDP, LRRC30, WNT3, POLR2G, ZNF518A, LMX1A, NEUROG2, GRIK4, HIVEP3, OR1S1, MSH4, ACTBL2, DDX3Y, SULT1C2, C1orf74, STAT4, HBP1, FSCN3, KLHL15, GCNT1, QRFP, INHBE, NEURL1B,
RGS12, PCDHA2, POLR3E, METTL21C, CEP152, ZNF362, STK3, SYCP2, NRXN1, FOXF1, THNSL2, ACBD7, OR2C1, CEP295, UGT2B10, H3C8, OR1B1, PSMD8, RBMX2, S100A13, IGFBP1, CCDC38, NUF2, PPFIA2, DDAH2,
MALSU1, MAGEB1, CFAP251, CALHM4, AADACL4, URB1, ARHGAP10, FOXK1, SLC3A2, FBXO48, GALNT7, NT5DC2, ZNF800, MMP23B, CSNK1G3, IL6, SH3BGRL, FABP6, KRT71, TMTC1, FEZF1, ACMSD, CCDC42, KRT28, CHML,
CACFD1, SIM1, ATAD5, PCIF1, RNF182, SGO1, ZDHHC24, SNX31, LOC100129924, CIMIP4, C4orf51, DZIP1L, POLI, C2orf68, GLG1, IFI44L, ZBTB35, CELA2A, TRPV2, CD22, CALR3, CCDC175, UMOD, CPLX3, CDKN2AIP,
TSSK4, PCDHGA7, ACADM, RABGAP1L, KIF11, KCTD20, CABLES1, ZNF672, APOL6, TMEM107, CSTF2T, ALPK2, CEBPE, CLCA4, BAIAP2L2, HDAC9, AQP1, ZNF14, IL1A, UBA7, CLEC4A, ADAMTS8, COMMD2, THEMIS, ADAMDEC1,
TIAM2, H2AZ2, TMEM247, ASB12, MIER2, CTBS, CLCC1, KCNMB4, ZCCHC3, SERPINB2, SARDH, LY6G5B, DLGAP3, HOXB8, MNX1, NRAS, METTL4, CD28, CMPK1, LIMD1
